Relations of Homo sapiens LHX6 in curated interaction databases, through Pathway Commons

LHX6 interacts with A2M (IntAct) [PMID 32814053]; ARID2 (IntAct/BioGRID) [PMID 35140242]; ARID3B (IntAct/BioGRID) [PMID 26186194, 28514442, 33961781]; ATG2B (IntAct/BioGRID) [PMID 26186194, 28514442, 33961781]; ATXN1 (IntAct) [PMID 32814053]; ATXN1L (IntAct/BioGRID) [PMID 35140242]; ATXN3 (IntAct) [PMID 32814053]; BASP1 (IntAct/BioGRID) [PMID 35140242]; BCL9 (IntAct/BioGRID) [PMID 35140242]; BCL9L (IntAct/BioGRID) [PMID 35140242]; BCORL1 (IntAct/BioGRID) [PMID 35140242]; BLM (IntAct/BioGRID) [PMID 35140242]; BRD7 (IntAct/BioGRID) [PMID 35140242]; CARD8 (IntAct/BioGRID) [PMID 26186194, 28514442, 33961781]; CIC (IntAct/BioGRID) [PMID 35140242]; CPNE1 (IntAct/BioGRID) [PMID 32296183]; EHMT2 (BioGRID) [PMID 26186194]; FAM90A1 (IntAct/BioGRID) [PMID 32296183]; FIGLA (IntAct/BioGRID) [PMID 32296183]; GRN (IntAct) [PMID 32814053]; GTF2H2 (BioGRID) [PMID 26186194, 33961781]; HIVEP1 (IntAct/BioGRID) [PMID 35140242]; HNF4A (BIND) [PMID 14988562]; HSPB1 (IntAct) [PMID 32814053]; HTT (IntAct) [PMID 32814053].
LHX6 interacts with KDM2B (IntAct/BioGRID) [PMID 35140242]; KDM5C (IntAct/BioGRID) [PMID 26186194, 28514442, 33961781]; KLF3 (IntAct/BioGRID) [PMID 32296183]; LDB1 (IntAct/BioGRID) [PMID 25416956, 26186194, 28514442, 32296183, 33961781, 35140242]; LGALS3BP (IntAct/BioGRID) [PMID 35140242]; LHX8 (IntAct/BioGRID) [PMID 35140242]; LMX1B (BioGRID) [PMID 33961781]; MCCC1 (IntAct/BioGRID) [PMID 35140242]; NRF1 (IntAct/BioGRID) [PMID 32296183]; NUDT22 (IntAct/BioGRID) [PMID 26186194, 28514442, 33961781]; OTUD4 (BioGRID) [PMID 26186194, 33961781]; PAXIP1 (IntAct/BioGRID) [PMID 35140242]; PBRM1 (IntAct/BioGRID) [PMID 35140242]; PCCB (IntAct/BioGRID) [PMID 35140242]; PHF10 (IntAct/BioGRID) [PMID 35140242]; PHYH (IntAct) [PMID 32814053]; QRICH1 (IntAct/BioGRID) [PMID 26186194, 28514442, 33961781]; RNF11 (IntAct) [PMID 32814053]; RNF187 (IntAct/BioGRID) [PMID 26186194, 28514442, 33961781]; ROR2 (IntAct/BioGRID) [PMID 32296183]; SALL2 (IntAct/BioGRID) [PMID 26186194, 28514442]; SATB2 (IntAct/BioGRID) [PMID 26186194, 28514442, 33961781]; SNCA (IntAct) [PMID 32814053]; SSBP2 (IntAct/BioGRID) [PMID 26186194, 28514442, 33961781, 35140242]; SSBP3 (IntAct/BioGRID) [PMID 26186194, 28514442, 33961781, 35140242].
LHX6 interacts with SSBP4 (IntAct/BioGRID) [PMID 26186194, 28514442, 33961781, 35140242]; TLE3 (BioGRID) [PMID 26186194]; TLK2 (IntAct/BioGRID) [PMID 26186194, 28514442, 33961781]; TMED10 (IntAct/BioGRID) [PMID 35140242]; TMED9 (IntAct/BioGRID) [PMID 35140242]; TRIM33 (IntAct/BioGRID) [PMID 26186194, 28514442]; WDFY1 (BioGRID) [PMID 26186194]; WDR45 (IntAct/BioGRID) [PMID 26186194, 28514442, 33961781]; WFS1 (IntAct) [PMID 32814053]; ZBTB9 (IntAct/BioGRID) [PMID 35140242]; ZEB1 (IntAct/BioGRID) [PMID 35140242]; ZNF138 (IntAct/BioGRID) [PMID 32296183]; ZNF507 (IntAct/BioGRID) [PMID 26186194, 28514442, 33961781]; ZNF516 (IntAct/BioGRID) [PMID 35140242]; ZNF536 (IntAct/BioGRID) [PMID 35140242]; ZNF76 (IntAct/BioGRID) [PMID 32296183]; ZSCAN21 (IntAct/BioGRID) [PMID 35140242].